GO term: ubiquinone metabolic process
Species: Homo sapiens
Database: Gene Ontology annotations
Description: The chemical reactions and pathways involving ubiquinone, a lipid-soluble electron-transporting coenzyme.
Identifier: GO:0006743
Synonyms: coenzyme Q metabolic process; coenzyme Q metabolism; ubiquinone metabolism
Parent terms: is a quinone metabolic process
Child terms with annotated genes: ubiquinone biosynthetic process (17)
Aspect: biological process
Evidence codes: IDA direct assay

Genes annotated directly (2):
- NQO1 (NAD(P)H quinone dehydrogenase 1): involved in, IDA PMID:9271353
- AIFM2 (AIF family member 2, ferroptosis suppressor): involved in, IDA PMID:31634899; IDA PMID:31634900

Further genes annotated to more specific terms (17):
- COQ2 (coenzyme Q2, polyprenyltransferase)
- COQ3 (coenzyme Q3, methyltransferase)
- COQ4 (coenzyme Q4)
- COQ5 (coenzyme Q5, methyltransferase)
- COQ6 (coenzyme Q6, monooxygenase)
- COQ7 (coenzyme Q7, hydroxylase)
- COQ8A (coenzyme Q8A)
- COQ8B (coenzyme Q8B)
- COQ9 (coenzyme Q9)
- FDX2 (ferredoxin 2)
- FDXR (ferredoxin reductase)
- NDUFA9 (NADH:ubiquinone oxidoreductase subunit A9)
- PDSS1 (decaprenyl diphosphate synthase subunit 1)
- PDSS2 (decaprenyl diphosphate synthase subunit 2)
- RTN4IP1 (reticulon 4 interacting protein 1)
- STARD7 (StAR related lipid transfer domain containing 7)
- UBIAD1 (UbiA prenyltransferase domain containing 1)
